negative regulation of mitotic cell cycle
Gallus gallus, Gene Ontology annotations

Any process that stops, prevents or reduces the rate or extent of progression through the mitotic cell cycle.

Identifier: GO:0045930
Synonyms: down regulation of progression through mitotic cell cycle; down-regulation of progression through mitotic cell cycle; downregulation of progression through mitotic cell cycle; negative regulation of mitotic cell cycle progression; negative regulation of progression through mitotic cell cycle
Parent terms: is a regulation of mitotic cell cycle; is a negative regulation of cell cycle
Regulates: negatively regulates mitotic cell cycle
Child terms with annotated genes: mitotic cell cycle checkpoint signaling (72); negative regulation of mitotic nuclear division (26); negative regulation of mitotic cell cycle, embryonic (2); cell cycle switching, mitotic to meiotic cell cycle (3); negative regulation of mitotic cell cycle phase transition (98); negative regulation of mitotic cell cycle DNA replication (1)
Aspect: biological process
Evidence codes: IBA biological aspect of ancestor; IEA electronic annotation

Genes annotated directly (3):
- BRINP1 (BMP/retinoic acid inducible neural specific 1): involved in, IEA; IBA
- BRINP2 (BMP/retinoic acid inducible neural specific 2): involved in, IEA; IBA
- BRINP3 (BMP/retinoic acid inducible neural specific 3): involved in, IEA; IBA

Genes annotated directly: involved in, IEA (7):
- SLC9A3R1 (SLC9A3 regulator 1)
- ANGEL2 (angel homolog 2)
- SCRIB (scribble planar cell polarity protein)
- PTPN3 (protein tyrosine phosphatase, non-receptor type 3)
- HECA (hdc homolog, cell cycle regulator)
- GAS1 (growth arrest specific 1)
- TRIM35 (tripartite motif containing 35)

Further genes annotated to more specific terms (118):
A0A8V0YHD2, ABRAXAS1, APC, ATF2, ATM, ATR, ATVR1, AVEN, BLM, BMP4, BMP7, BRCA1, BRCC3, BRD7, BRE, BUB1, BUB1B, CCND1, CDC73, CDK1, CDK2AP2, CDK5RAP3, CDKN1B, CDKN1C, CHEK1,
CHFR, CHMP4C, CLSPN, CRLF3, CTNNB1, DACT1, DCUN1D3, DLG1, DONSON, DTL, E2F7, EME1, EME2, FAM107A, FANCD2, FBXO31, FBXO5, FHL1, FZD3, FZR1, GLTSCR2, GMNN, GPNMB, GPR132, GSG2,
HUS1, INHBA, INTS3, KLHL22, KNTC1, LOC426385, MAD1L1, MAD2L1, MBTPS1, MEIOC, MIIP, MRE11, MRNIP, MSH6, MYO16, NABP1, NABP2, NBN, NEK11, NME6, PABIR1, PDIK1L, PINX1, PLK1, PLK3,
PMS2, PRKDC, PTEN, RAD17, RAD21, RAD9B, RB1, RBL1, RBL2, RBM46, RFWD3, RGCC, RINT1, RPA2, RPS27L, SDE2, SPDL1, STK35, TAOK1, TAOK3, TEX14, TICRR, TIMELESS, TIPIN, TOM1L1,
TOM1L2, TOPBP1, TPR, TRIP13, TSNAX, TTK, UIMC1, USP44, VPS4A, WAC, WEE1, YTHDC2, ZFP36L2, ZFYVE19, ZNF207, ZNF830, ZW10, ZWILCH
